Term: bone cancer
Species: Homo sapiens
Database: DISEASES (Jensen lab), knowledge channel; confidence from 1 to 5
Description: A connective tissue cancer that is located in bone and is characterized by uncontrolled cellular proliferation that destroys normal bone tissue.
Identifier: DOID:184
Synonyms: bone cancers; CA - bone cancer; cancer of bone; cancer of the bone; malignant bone neoplasm; malignant bone tumour
Parent terms: is a connective tissue cancer; is a Bone Neoplasms
Child terms with annotated genes: high grade glioma (9); notochordal cancer (1)

Genes annotated directly (1):
- TBXT (T-box transcription factor T): confidence 5, MedlinePlus

Further genes annotated to more specific terms (9):
AADAC, ALK, BARD1, ERBB2, KIF1B, LMO1, MYCN, PHOX2B, RB1
